# Colon_Ting08_32genes

Organism: Homo sapiens
Source: GeneSigDB
Tissue: Colon
Study organism: Human
Platform: Custom cDNA Array
Source paper: PMID 18413723, Table11

Table 1. Candidate genes up-regulated in both DICERex5 and either DKO- or DAC-treated HCT-116 cells NOTE: These genes were first sorted by whether or not there is a CpG island in their promoters. Next  based on either existing literature or empirical DNA methylation analyses  the genes containing promoter CpG islands were categorized based on their promoter hypermethylation status in the parental HCT116 cells. SFRP4  ICAM-1  VIM  and ZNF550 were all identified as genes hypermethylated in the parental HCT116 cells

Genes (28):
- APOBEC3G (apolipoprotein B mRNA editing enzyme catalytic subunit 3G)
- CCN1 (cellular communication network factor 1)
- CPEB2 (cytoplasmic polyadenylation element binding protein 2)
- CXCR4 (C-X-C motif chemokine receptor 4)
- DEPP1 (DEPP autophagy regulator 1)
- DHRS2 (dehydrogenase/reductase 2)
- DKK4 (dickkopf Wnt signaling pathway inhibitor 4)
- GBP3 (guanylate binding protein 3)
- GNG2 (G protein subunit gamma 2)
- HOXB2 (homeobox B2)
- KRTAP2-4 (keratin associated protein 2-4)
- LHFPL6 (LHFPL tetraspan subfamily member 6)
- LIPG (lipase G, endothelial type)
- NANOS1 (nanos C2HC-type zinc finger 1)
- PANK3 (pantothenate kinase 3)
- PELI2 (pellino E3 ubiquitin protein ligase family member 2)
- RASGRP1 (RAS guanyl releasing protein 1)
- RTN1 (reticulon 1)
- SERPINA1 (serpin family A member 1)
- SERTAD4 (SERTA domain containing 4)
- SFRP4 (secreted frizzled related protein 4)
- SLC40A1 (solute carrier family 40 member 1)
- SLC4A4 (solute carrier family 4 member 4)
- SPARC (secreted protein acidic and cysteine rich)
- TM4SF1 (transmembrane 4 L six family member 1)
- TRIM6 (tripartite motif containing 6)
- VIM (vimentin)
- ZNF550 (zinc finger protein 550)
